# S-(hydroxymethyl)glutathione dehydrogenase (NAD+) activity

Organism: Caenorhabditis elegans
Source: Gene Ontology annotations
Aspect: molecular function
Evidence codes: IEA electronic annotation; ISS sequence or structural similarity

Catalysis of the reaction: S-(hydroxymethyl)glutathione + NAD+ = S-formylglutathione + NADH + H+.

Genes annotated directly (1):
- adh-5 (Alcohol dehydrogenase class-3): enables, ISS; IEA

Identifier: GO:0106322
Parent terms: is a S-(hydroxymethyl)glutathione dehydrogenase [NAD(P)+] activity
